Compounds and their targets, Probes & Drugs
Organism: Homo sapiens
Each line gives the genes, then the name.

HSP90B1 (biochemical pActivity 6.02); HSP90AA1 (biochemical pActivity 4.9) -> PD199302
HSP90B1 (biochemical pActivity 6.27); HSP90AA1 (biochemical pActivity 4.41) -> KUNG65
HSP90B1 (cellular pActivity 6.01); CDK1 (cellular pActivity 6.1); CDK4 (cellular pActivity 6.14) -> PD216482
HSP90B1 (inhibitor; biochemical pActivity 6.06) -> GSK1379722A
HSP90B1 (inhibitor; biochemical pActivity 6.55) -> SEMAPIMOD
HSP90B1 (inhibitor; biochemical pActivity 8.7); HSP90AA1 (biochemical pActivity 4.69) -> Grp94 Inhibitor-1
HSPA1A (biochemical pActivity 4.61); PTPN7 (biochemical pActivity 4.15) -> WAY-237178
HSPA1A (covalent; biochemical pActivity 4.17) -> PD139258
HSPA1A (covalent; biochemical pActivity 4.41) -> PD139256
HSPA1A (covalent; biochemical pActivity 4.73) -> PD139183
HSPA1A (covalent; biochemical pActivity 4.76) -> PD139184
HSPA1A (covalent; biochemical pActivity 5.21) -> PD139261
HSPA1A (covalent; biochemical pActivity 5.35) -> PD139257
HSPA1A (covalent; biochemical pActivity 5.36) -> PD139182
HSPA1A (covalent; biochemical pActivity 5.36) -> PD139259
HSPA1A (covalent; biochemical pActivity 5.38) -> PD139185
HSPA1A (covalent; biochemical pActivity 5.6) -> PD139186
HSPA1A (covalent; biochemical pActivity 5.76) -> PD139262
HSPA1A (covalent; biochemical pActivity 5.96) -> YK5
HSPA1A (inhibitor; covalent) -> PD128498
HSPA1B (inhibitor); HSPA1A (inhibitor) -> Minnelide
HSPA1B (modulator); HSPA1A (modulator) -> IROXANADINE
HSPA1B (modulator); HSPA1A (modulator) -> BIMOCLOMOL
HSPA2 (covalent) -> PD169641
HSPA2 (covalent) -> PD169647
HSPA2 (covalent; biochemical pActivity 4.74) -> PD169639
HSPA2 (covalent; biochemical pActivity 5.0) -> PD169643
HSPA2 (covalent; biochemical pActivity 5.01) -> PD169651
HSPA2 (covalent; biochemical pActivity 5.33) -> PD169645
HSPA2 (covalent; biochemical pActivity 5.45) -> PD169649
HSPA5 (biochemical pActivity 4.6) -> HA15
HSPA5 (biochemical pActivity 6.03); HSPA8 (biochemical pActivity 5.46) -> PD006160
HSPA5 (cellular pActivity 4.0) -> GERI-BP002-A
HSPA5 (inhibitor; covalent); FICD (inhibitor; covalent) -> PD194618
HSPA8 (inhibitor; drug target) -> Forigerimod
HSPA9 (biochemical pActivity 5.39) -> GRP75-IN-1 (dihydrochloride)
HSPA9 (biochemical pActivity 6.22) -> SHETA-2
HSPD1 (modulator) -> DiaPep 277
HSPH1 (biochemical pActivity 4.97) -> Hsp110/sGC-modulator-1
HST2 (biochemical pActivity 4.68) -> PD070673
